vesico-ureteral reflux
Homo sapiens, Harmonizome dataset GAD Gene-Disease Associations

A ureteral disease characterized by backward flow of urine from the urinary bladder into the ureter. (Human Disease Ontology, DOID_9620)

Set type: disease
Association: gene-disease associations curated from genetic association studies
Measurement: genetic association by data aggregation from genome-wide association and other genetic association studies

Genes (8):
AGTR2, HNF1B, PAX2, RET, ROBO2, SLIT2, TGFB1, UPK3A
